Organism: Mus musculus
Source: Gene Ontology annotations
Aspect: biological process
Evidence codes: IEA electronic annotation; ISO sequence orthology

Genes annotated directly (1):
- Alpk2 (alpha-kinase 2): involved in, IEA; ISO

GO term: negative regulation of Wnt signaling pathway involved in heart development
Any process that decreases the rate, frequency, or extent of the series of molecular signals initiated by binding of Wnt protein to a frizzled family receptor on the surface of the target cell, resulting a change in cell state that contributes to the progression of the heart over time.
Identifier: GO:0003308
Synonyms: negative regulation of Wnt receptor signaling pathway involved in heart development; negative regulation of Wnt receptor signalling pathway involved in heart development; negative regulation of Wnt-activated signaling pathway involved in heart development
Parent terms: is a negative regulation of Wnt signaling pathway; is a negative regulation of developmental process; is a negative regulation of multicellular organismal process
Regulates: negatively regulates Wnt signaling pathway involved in heart development
